GO0007186 g protein coupled receptor signaling pathway
Mus musculus, miEAA, miRWalk GO mature

microRNAs (44):
mmu-miR-122-5p mmu-miR-181a-5p mmu-miR-326-3p mmu-miR-541-5p mmu-miR-24-3p mmu-miR-34b-5p mmu-miR-297a-5p mmu-miR-324-5p mmu-miR-96-5p mmu-miR-17-5p mmu-miR-362-5p mmu-miR-149-5p mmu-miR-223-3p mmu-miR-503-5p mmu-miR-30e-5p mmu-let-7d-5p mmu-miR-124-3p mmu-miR-9-5p mmu-miR-150-5p mmu-miR-184-3p mmu-miR-708-5p mmu-miR-301b-3p mmu-miR-451a mmu-miR-140-5p mmu-miR-26a-5p
mmu-miR-324-3p mmu-miR-375-3p mmu-let-7b-5p mmu-miR-27b-3p mmu-miR-190a-5p mmu-miR-134-5p mmu-miR-758-3p mmu-miR-15a-5p mmu-miR-19b-3p mmu-miR-128-3p mmu-miR-125b-5p mmu-miR-194-5p mmu-miR-33-5p mmu-miR-31-5p mmu-miR-136-5p mmu-miR-466h-5p mmu-miR-7b-5p mmu-miR-425-5p mmu-miR-340-5p
